# negative regulation of non-canonical Wnt signaling pathway

Organism: Canis lupus familiaris
Source: Gene Ontology annotations
Aspect: biological process
Evidence codes: IBA biological aspect of ancestor; IEA electronic annotation

Any process that stops, prevents, or reduces the frequency, rate or extent of non-canonical Wnt signaling pathway.

Genes annotated directly (4):
- SFRP5 (secreted frizzled related protein 5): involved in, IEA
- ZNRF3 (zinc and ring finger 3): involved in, IEA
- SFRP4 (secreted frizzled related protein 4): involved in, IEA
- RNF213 (ring finger protein 213): involved in, IBA; IEA

Identifier: GO:2000051
Synonyms: negative regulation of beta-catenin-independent Wnt receptor signaling pathway; negative regulation of non-canonical Wnt receptor signaling pathway; negative regulation of non-canonical Wnt receptor signalling pathway; negative regulation of non-canonical Wnt-activated signaling pathway
Parent terms: is a negative regulation of Wnt signaling pathway; is a regulation of non-canonical Wnt signaling pathway
Regulates: negatively regulates non-canonical Wnt signaling pathway
